PD081121
Homo sapiens, Probes & Drugs

Targets (4):
- ADAM17 (ADAM metallopeptidase domain 17): biochemical pActivity 8.22
- MMP3 (matrix metallopeptidase 3): biochemical pActivity 6.55
- MMP9 (matrix metallopeptidase 9): biochemical pActivity 6.84
- MMP1 (matrix metallopeptidase 1): biochemical pActivity 6.88
